microRNA set: GO0032513 negative regulation of protein phosphatase type 2b activity
Species: Mus musculus
Database: miEAA, miRWalk GO mature

microRNAs (7):
mmu-miR-425-5p, mmu-miR-26a-5p, mmu-miR-19b-3p, mmu-miR-181a-5p, mmu-miR-149-5p, mmu-miR-301b-3p, mmu-miR-24-3p
